Azoarcus olearius: curated Gene Ontology annotations
Source: UniProt-GOA
Evidence codes: ISS sequence or structural similarity

glycerol kinase activity (molecular function, GO:0004370)
- glpK (Glycerol kinase): enables, ISS

glycerol metabolic process (biological process, GO:0006071)
- glpK: involved in, ISS
